Femur Head Necrosis
Homo sapiens, Harmonizome dataset HuGE Navigator Gene-Phenotype Associations

Set type: phenotype
Association: gene-phenotype associations by automated GWAS curation
Measurement: genetic association by text-mining

Genes (47):
IL10, TFPI, IL1A, COMP, MATN3, IL6, TGFB1, TF, F2, ANXA6, IGFBP3, LIPC, NOS3, PPARG, HBB, IL1B, HLA-DRB1, IL2, ALDH2, APOA1, SREBF1, F5, ADH1B, PLAT, SERPINE1,
IL23R, PON1, IFNG, ABCB1, ANXA11, CREBBP, CYP3A4, ANXA5, IL4, HIF1A, SREBF2, NRP1, ACE, TNF, VEGFA, IL4R, IL1R1, KDR, APOB, MTHFR, VEGFC, IL1RN
